Organism: Homo sapiens
Source: DISEASES (Jensen lab), knowledge channel; confidence from 1 to 5

Genes annotated directly (1):
- SCN4A (sodium voltage-gated channel alpha subunit 4): confidence 5, MedlinePlus

Term: hyperkalemic periodic paralysis
An autosomal dominant familial disorder which presents in infancy or childhood and is characterized by episodes of weakness associated with hyperkalemia. During attacks, muscles of the lower extremities are initially affected, followed by the lower trunk and arms. Episodes last from 15-60 minutes and typically occur after a period of rest following exercise. A defect in skeletal muscle sodium channels has been identified as the cause of this condition. Normokalemic periodic paralysis is a closely related disorder marked by a lack of alterations in potassium levels during attacks of weakness. (Adams et al., Principles of Neurology, 6th ed, p1481)
Identifier: DOID:14451
Synonyms: adynamia episodica hereditaria; Adynamia Episodica Hereditaria with or without Myotonia; Familial Hyperkalemic Periodic Paralysis; Gamstorp Disease; Gamstorp Episodic Adynamy; HYPERKALEMIC PERIODIC PARALYSIS TYPE 1
Parent terms: is a familial periodic paralysis
